Rolitetracycline
Homo sapiens, Probes & Drugs

Targets (9):
- AR (androgen receptor): biochemical pActivity 5.36
- ESR1 (estrogen receptor 1): biochemical pActivity 5.15
- IDE (insulin degrading enzyme): cellular pActivity 4.0
- NR1I2 (nuclear receptor subfamily 1 group I member 2): biochemical pActivity 5.81
- NR3C1 (nuclear receptor subfamily 3 group C member 1): biochemical pActivity 4.59
- PTGS1 (prostaglandin-endoperoxide synthase 1): biochemical pActivity 6.18
- PTGS2 (prostaglandin-endoperoxide synthase 2): biochemical pActivity 5.43
- RAD52 (RAD52 DNA repair protein): biochemical pActivity 4.54
- RPSI: inhibitor
